Organism: Homo sapiens
Source: Enrichr library Rummagene signatures
Set type: gene sets mined from supplementary tables of open-access papers
Resource: https://rummagene.com/

Labelled down (39):
- SELENOS (selenoprotein S)
- CDH17 (cadherin 17)
- BCAS1 (brain enriched myelin associated protein 1)
- ABRACL (ABRA C-terminal like)
- TM9SF3 (transmembrane 9 superfamily member 3)
- MANF (mesencephalic astrocyte derived neurotrophic factor)
- TTN (titin)
- RAB3D (RAB3D, member RAS oncogene family)
- TXNDC5 (thioredoxin domain containing 5)
- GFPT1 (glutamine--fructose-6-phosphate transaminase 1)
- CYP3A5 (cytochrome P450 family 3 subfamily A member 5)
- AGR2 (anterior gradient 2, protein disulphide isomerase family member)
- PKP3 (plakophilin 3)
- MCFD2 (multiple coagulation factor deficiency 2, ER cargo receptor complex subunit)
- SSR1 (signal sequence receptor subunit 1)
- LGMN (legumain)
- RPLP1 (ribosomal protein lateral stalk subunit P1)
- CALR (calreticulin)
- DIS3 (DIS3 exosome endoribonuclease and 3'-5' exoribonuclease)
- CYP2S1 (cytochrome P450 family 2 subfamily S member 1)
- SULT1C2 (sulfotransferase family 1C member 2)
- SPINK1 (serine peptidase inhibitor Kazal type 1)
- JCHAIN (joining chain of multimeric IgA and IgM)
- HSP90B2P (heat shock protein 90 beta family member 2, pseudogene)
- SUB1 (SUB1 regulator of transcription)
- PLS1 (plastin 1)
- ATP2A3 (ATPase sarcoplasmic/endoplasmic reticulum Ca2+ transporting 3)
- HPGD (15-hydroxyprostaglandin dehydrogenase)
- NCSTN (nicastrin)
- PDIA4 (protein disulfide isomerase family A member 4)
- GMDS (GDP-mannose 4,6-dehydratase)
- RPS28 (ribosomal protein S28)
- STX18 (syntaxin 18)
- GFUS (GDP-L-fucose synthase)
- SIRAL1 (SIR2 antiphage like 1)
- HSP90B1 (heat shock protein 90 beta family member 1)
- TPD52 (tumor protein D52)
- TFF2 (trefoil factor 2)
- RAB27B (RAB27B, member RAS oncogene family)

Gene set: PMC9892830-MOL2-17-261-s002.xlsx-Down Plasma protein-Gene Symbol
Study: PMC9892830
